# Craniofacial Abnormalities

Organism: Homo sapiens
Source: Comparative Toxicogenomics Database

Marker or mechanism genes (162):
- GABRB3: PMID 15878204
- FGFR1: PMID 12514106
- FOXP2: PMID 17033973
- PDGFRA (platelet derived growth factor receptor alpha): PMID 11023856
- SOX9B: PMID 30398377
- NDST1: PMID 16020517
- TCOF1: PMID 16938878
- IRF6: PMID 17041601
- ERCC6: PMID 18628313
- HYDIN2: PMID 19029900
- MMP13: PMID 17728286
- TFAP2A: PMID 14534133, 19685247
- ALX1: PMID 9847249
- SEC61A1: PMID 16759393
- CTNNB1: PMID 11262227
- ITGB1BP1: PMID 17567669
- RAI1: PMID 19116176
- TGFBR2: PMID 16368934, 16885183
- MSX2: PMID 9147639
- GPC4: PMID 16759393
- HOXB1: PMID 10529420
- EP300 (EP300 lysine acetyltransferase): PMID 26921506
- COLEC11: PMID 21258343
- BMPR1B: PMID 15804571
- DNMT3A: PMID 24614070
- APAF1: PMID 9753320, 9753321
- FOLR1: PMID 15800851
- FGD1: PMID 7954831
- SRP68: PMID 16759393
- UXS1: PMID 16759393
- MBTPS1: PMID 16759393
- ETS2: PMID 19764029
- MASP1: PMID 21258343
- AHR2: PMID 30907958
- EDNRA: PMID 17294360, 9811577
- B3GAT3: PMID 16759393
- TFAP2B: PMID 10802654
- ERF: PMID 23354439
- H4C3: PMID 28920961
- MSL3: PMID 30224647
- RAD23B: PMID 11809813
- ANXA1: PMID 17405164
- SIX1: PMID 12834866
- EGFR: PMID 10319864
- DCAF7: PMID 16759393
- NOTCH1: PMID 17849441
- SIN3A: PMID 27399968
- FOXC2: PMID 9106663, 9409679
- HMX1: PMID 19379485
- ACTG1: PMID 22366783
- SLC35D1: PMID 16759393
- STRA6: PMID 18316031
- SURF1: PMID 16765830
- SIM2: PMID 12203729
- JAG2 (jagged canonical Notch ligand 2): PMID 9531541
- SACK1H: PMID 19407157
- COL11A2: PMID 16637051
- DLX1: PMID 9187081
- COL2A1: PMID 15562585, 9061443
- SLC26A2: PMID 18925670
- VSX1: PMID 15051220
- FOXI1: PMID 16759393
- GSC: PMID 10433910
- ALX4: PMID 9847249
- HSPG2 (heparan sulfate proteoglycan 2): PMID 10545953
- MMP2: PMID 17400654, 17440987
- RAB39B (RAB39B, member RAS oncogene family): PMID 20159109
- SH3PXD2B: PMID 19669234
- MECP2 (methyl-CpG binding protein 2): PMID 19559301
- RUNX2: PMID 14688224
- FADD: PMID 17656375
- GP1BB: PMID 15213848
- SMAD3: PMID 15183723, 21217753
- SOX9A: PMID 16759393
- IDH2: PMID 27469509
- ZIC3: PMID 17127413
- LRP2: PMID 17632512
- PHEX: PMID 1962291
- CNTN4: PMID 15106122
- UNC45B: PMID 17189627
- KIAA0586: PMID 15554946
- EYA1: PMID 10471511
- ATP6AP2: PMID 16759393
- NIPBL (NIPBL cohesin loading factor): PMID 19763162
- B4GALT7: PMID 16759393
- CECR: PMID 11693792
- UFD1: PMID 10024240
- DLX5: PMID 10433909, 10433912, 14666512
- DLX2: PMID 9187081
- NRXN1: PMID 18057082
- MNT: PMID 15028671
- HOXA3: PMID 1673020
- SOX9: PMID 11807034
- ANKH (ANKH inorganic pyrophosphate transport regulator): PMID 18027777
- TP63: PMID 10227294
- GTF2IRD1: PMID 20007321
- TGFB2: PMID 9217007
- SMAD4: PMID 22158539
- CSNK1A1: PMID 16759393
- HAPLN1: PMID 9988279
- PTCH1: PMID 16405370, 18539553
- LETM1: PMID 14706454
- MSX1 (msh homeobox 1): PMID 12163415, 14630905, 14654219, 15301380
- ATRX: PMID 19291773
- LMNA: PMID 15726408
- TRIM37: PMID 14757854
- ACTB: PMID 22366783
- BMPR1A: PMID 15804571
- IRX5: PMID 22581230
- RAX: PMID 15789424
- EDN1: PMID 10100047, 20707411, 8152482, 9671575
- GNAQ: PMID 9687499
- PRKRA: PMID 22194846
- TRPS1: PMID 11708946, 19759027
- LPAR1 (lysophosphatidic acid receptor 1): PMID 11087877
- DNMT3B: PMID 17908720
- FGFR2: PMID 10631169, 16465081, 18082115
- KIF3A: PMID 17698054
- TCF4: PMID 17436254
- TMCO1: PMID 20018682
- FGF8: PMID 16720880
- TBX1: PMID 15190012, 17000704
- ZMPSTE24: PMID 17152860
- SPRY2: PMID 17576140
- ECE1: PMID 9449665
- EIF3EA: PMID 17895999
- BNC2: PMID 19706529
- PBX4 (PBX homeobox 4): PMID 16759393
- CHST14: PMID 20842734
- SETBP1: PMID 20436468
- RDH10: PMID 27793605
- TBX15: PMID 19068278
- PTEN: PMID 14574156, 17427195, 18759867, 19265751, 19321504
- UBE3A: PMID 15878204
- HOXA1: PMID 10529420
- FZD4: PMID 17103440
- FOXF2A: PMID 20055451
- COL11A1: PMID 19638309
- GATA2: PMID 20707411
- GPC6: PMID 19481194
- RAB40AL: PMID 22581972
- FGF3: PMID 17656375
- RYK: PMID 10932185
- LTBP3: PMID 11790802, 12379497
- SMAD2: PMID 15183723, 9655392
- PITX2: PMID 10499585, 14623826
- TBCE: PMID 12389028
- ZIC5: PMID 15136147
- PAX6: PMID 7559133, 9079035, 9363853
- RCAN1: PMID 15906378
- SALL3 (spalt like transcription factor 3): PMID 15282310
- SALL4: PMID 16402211
- DLX6: PMID 14666512
- KANSL1: PMID 22544363, 22544367
- TP53: PMID 9493073
- SKI: PMID 9284043
- DLL3: PMID 17849441
- FMR1: PMID 17065172, 22043169
- THRB: PMID 10660344
- RHOA: PMID 31570889
- PAX3: PMID 14556253
- SATB2: PMID 16960803

Therapeutic target genes (1):
- AHR (aryl hydrocarbon receptor): PMID 36093370

Identifier: MESH:D019465
